Relations of Homo sapiens RASSF8 in MSigDB transcription factor motif sets, through Pathway Commons

RASSF8 has its expression controlled by CEBPA; FOXO4; JUN; SRY; STAT4; TCF12.